# Aneurysm, Ruptured

Organism: Homo sapiens
Source: Harmonizome dataset CTD Gene-Disease Associations
Set type: disease
Association: gene-disease associations by manual literature curation
Measurement: association by literature curation

Genes (29):
TH, MAOA, CASP3, EGR1, IL6, FOS, RELA, CAT, DRD2, BAX, MAOB, JUN, IL1B, SLC6A3, CRH, SOD2, TNF, NPY, CYCS, MAPK1, AKT1, DBH, NFKB1, NOS2, PLCB1,
SLC18A2, UCHL1, ADORA2A, MAPK3

Link: http://ctdbase.org/detail.go?type=disease&acc=MESH:D017542
